Relations of Homo sapiens SRD5A3 in MSigDB transcription factor motif sets, through Pathway Commons

SRD5A3 has its expression controlled by REPIN1; SP1.